# tendon

Organism: Homo sapiens
Source: Harmonizome dataset TISSUES Text-mining Tissue Protein Expression Evidence Scores
Set type: tissue
Association: protein-tissue associations from automated text-mining of biomedical literature
Measurement: association by text-mining

A tough cord or band of dense white fibrous connective tissue that unites a muscle with some other part (as a bone) and transmits the force which the muscle exerts. (BRENDA Tissue and Enzyme Source Ontology, BTO_0001356)

Genes (1046):
MMP3, IL1B, TNMD, MMP1, MMP13, DCN, ACAN, TNF, MSLNL, COMP, BGN, CD68, LAX1, PRG4, GDF7, FMOD, TNC, TIMP1, LHB, COL1A1, TGFB1, COL5A1, IL6, IL1A, FN1,
CYP27A1, NOTCH1, GDF5, MMP2, SCX, IL1RN, COL1A2, IL17A, PTGS2, MMP9, BMP2, SOX9, TNFRSF11B, ADAMTS5, BCKDHA, FGF2, CD4, VCAN, PHB2, CRP, PADI4, VCAM1, CD44, TNFRSF1B, ADAMTS4,
ICAM1, TAC1, GDF6, CCL2, MKX, LMNA, CHI3L1, IGF1, CNMD, ACP3, ADAMTS3, PTBP2, COL3A1, MMP14, TNFSF11, CDH11, TIMP2, LUM, COL2A1, CXCL8, B2M, CTSK, LDLR, TGFB3, ALB,
CALCA, JUN, EMD, UGDH, VEGFA, SMAD9, ALPL, ALPP, ALPG, HAS2, CXCL12, CASP3, LOX, CSF2, CD163, BMP7, THBS4, APOB, CCN2, NPS, CHI3L2, HAS3, PLG, SELE, CD34,
HAS1, IL10, IL4, CFL1, PDGFB, ACP1, NFKBIA, PMP22, THY1, BGLAP, UBE2K, RUNX2, HBA2, PTBP1, FXN, TP53, PFN2, AKT1, TNFRSF1A, HBA1, TLR2, FAM111B, TLR4, CD55, CCL3,
TGM4, PCNA, TNXB, TNXA, MMP8, CTSB, SRCIN1, CILP, COL6A3, IGHV4-39, DENND2C, BSG, MAPK8, EWSR1, CCL20, TIMP3, FGF1, SEBOX, EDA, CAPN15, KNG1, PADI2, IL17RC, CAMP, S100A9,
USP2, PCSK9, STAT3, SPP1, IL32, HGD, WRNIP1, PTH, ITGA4, OR2M3, ANXA5, CCL5, CXCL10, NAA20, PRELP, MMP19, COL12A1, TGFB2, VWF, COL6A1, LDLRAP1, TSPO, IL2, CD79A, FOS,
SIK1, FBN1, PTGS1, MIF, FPR2, IL15, TPPP3, CD40, FSTL1, CD40LG, FASLG, MMP25, PRTN3, ITGAM, CTSD, CCR6, GJB6, ADAMTS7, F8, CD58, CASP8, S100A8, OSM, IL18, MEFV,
PLA2G4A, CTSS, CARD16, GUSB, TNFRSF12A, NR4A2, PLA2G1B, CCR5, CXCL13, NOG, C6orf47, PTHLH, MATN1, TNFSF10, TACR1, HAGHL, FBN2, TLR3, CD38, ZNF658, ZNF658B, HHAT, ADAMTS12, PTGER4, GLB1,
THBS2, LARS1, ITGA5, HSPD1, IGLV7-43, BCAN, BMP4, PLAU, LTA, PDCD5, BMP1, LYZ, MMP10, TYMP, SERPINH1, CCDC102B, BAX, SAA1, C1QC, CXCL1, COL14A1, SIX1, HSH2D, GPR22, IGHV3-9,
ITGAL, JAK2, COL6A2, FLT1, PRRC2A, USP20, HYAL2, ADGRE5, F2RL1, ENPP2, LAMP3, GAPDH, KAT5, CXCR3, STAT1, AMIGO2, IKBKE, TNFRSF6B, CD69, FTL, PRR4, TRAF6, DMD, C5AR1, DNTT,
PTGES, IL33, PLOD2, SAAL1, TTPA, PRKN, CXCL5, HYAL1, FTH1, NCOA1, KANK4, MAPK14, NOS2, LRTM1, SUMO1, ADAMTS1, PPARG, STEAP4, TNFSF13B, MPZ, MSTN, CHAD, CD19, P3H1, CSF1R,
PPBP, FGF7, DDR2, CTSL, MAPK1IP1L, IL23A, COG5, DUX4L4, DUX4L9, NGF, INS, CXCR6, WNT5A, MIR346, APOE, TTR, BMP6, ABCG5, SOCS3, HEPHL1, MFAP5, MMP16, ICAM2, SPARC, COG2,
AOC3, CCL21, TTN, ANGPT1, LTF, CTPS1, ASIC3, LY6G5C, UBA52, MMP7, HIF1A, CD86, MAP2K7, TNFRSF14, DUS4L, IL6R, C1R, SPAM1, IL2RA, PPIB, ANXA1, PLA2G2A, CD80, GAS2, ELN,
ANGPTL4, IBSP, PIK3C2A, ADAMTS16, IL17RA, MAD2L1BP, EGR1, SOD2, COL5A2, DEGS1, GJA1, THBS1, USP50, MCAM, TIMP4, PLA2G10, VIP, IL22, OLAH, ABCG8, IL17RB, FADD, S100A12, IFNG, GNG8,
SDC4, ATXN3, CTSG, PHPT1, IKBKB, COL10A1, SST, MRAP, PCOLCE, LPAR1, PDPN, TRPV1, SRY, CCL19, MIR146A, SYVN1, KIN, LILRA2, TFRC, KDR, CCR2, PTPRC, IVD, UNC93A, YIPF7,
ITGA2, TH, NAMPT, MKI67, CCR1, PTPN22, DLL3, C1QA, VIL1, BMP2K, DYNLRB1, SKIL, CHUK, MASP1, ELANE, MMP17, SIX2, TGIF1, SLC25A29, NELFCD, CMA1, HLA-C, COL6A6, CCL13, SAA4,
TRBC1, SAA2, COL18A1, MATK, HMGB1, PLEKHG4, EPB41L1, AFG3L2, GPANK1, PLA2G2F, NAA30, PARP1, MAP2K3, IRAK1, PLPP4, SMUG1, NPY, CXCL17, CASP9, C1S, ACHE, LAP3, PGRMC1, MFAP2, MMP15,
IL18BP, PITX1, FCGR1A, FSTL5, MMP11, CREB1, RELA, CXCR5, FST, SELP, CXCL9, SMAD2, TP53AIP1, SELL, HAPLN1, MATN3, ERV3-1, FGF4, AP3D1, CARD17P, CXCR4, SCRN3, MMP28, MUSTN1, CSN1S1,
CTLA4, ANPEP, MME, CCL18, CR1, ADAMTS2, FLG, BCL2L1, IL11, NFATC1, EPHA4, SEMA3C, CST7, FRZB, SACK1D, NAA10, NCAM1, FUT4, ACVR1, CISH, CCL4, CSF1, IPO7, TPSD1, GZMB,
C3, PRSS21, HOXD11, HSPA4, E2F2, SOCS1, FOXP3, HOXD13, CMC1, IL1R1, CX3CR1, NOS1, ATXN2, ANO10, HCST, TNIP1, SLC18A3, IGFBP5, TRPV4, DEFB103B, NR3C1, ESR1, DCXR, LRP5, GLS,
CLEC10A, RPS19, ADAM15, CD6, ADAM12, CALCR, DNAH8, HP, ADAM8, HDLBP, GAP43, CAPN1, JUND, TWIST2, VEPH1, CXCL16, CS, ATF1, YIF1B, AREG, MBD5, YARS1, LMX1B, HPR, CCR4,
CD83, NAA50, PART1, CLEC3B, LAMA2, SPAST, PARK7, CX3CL1, TYROBP, CFP, SETX, MATN2, B3GALT6, ACE, HRH4, CCL7, MYD88, MESP2, RPL18, IFNB1, MB, CD27, MYBPC1, BLMH, BIRC5,
WNT1, NOTUM, APTX, SDC3, CCR7, PRPF40B, HOOK2, KLKB1, SFRP2, CRYBA4, CLEC12A, TMX3, PRX, SACS, GLS2, HOXD9, ETS1, HLA-DRB1, B3GAT1, GPC4, MITF, PGF, ALOX5AP, CHAT, TRAC,
PROK2, POMC, LSR, IGF2, CD276, RGS10, SERPINE1, ANGPTL2, ADAMTS17, RNASEH2A, DNM1, EED, IHH, HDAC1, STAB2, HSF1, VCL, AICDA, PDLIM1, TXN, DUX4L8, AVIL, UCMA, ANG, SNX9,
TREM1, IRF1, AFF2, HSPA1A, S100A4, PHOSPHO2, HES7, TBX5, SETD2, COLEC11, CCL4L1, OGN, CYP2F1, CAPZA1, CAST, MMP12, LPA, POSTN, PDHX, PLPP5, ANXA2, CDC42EP5, LGALS1, SFRP4, LGALS3,
PYDC1, TF, SIL1, GJB1, MPO, RXFP1, WIZ, FURIN, GH1, NT5E, NANOG, PDYN, HECA, SERPINF2, TINAGL1, ENO2, XIAP, NOS3, CIP2A, PAXBP1, FKBP10, LAYN, PLAA, TADA1, BAIAP2L1,
CCN6, MGARP, IL34, TRIM2, RAMP2, CCN1, IL22RA1, BTK, MYDGF, EZR, MTX3, MAPK9, SS18, SSC5D, MKKS, IL18RAP, IL16, IRF3, SPAG16, XCR1, SV2C, CHID1, ADGRG2, SPG7, AGER,
MAB21L2, LTBR, SSX1, GPI, CXCR1, AHR, IRAK4, TRAF3IP2, RIGI, MAPT, MTX1, ADAMDEC1, FZD10, IRAK3, LGALS8, TNFAIP6, SSX4, SSX4B, SERPINA1, CD5, BID, IL21, P2RX4, CXCL11, PHF1,
CCL8, LTB, SERPINA2, FPGS, TLE1, PLA2G2D, ADM, RNF2, NLRP1, SOD3, SLC19A1, GAB1, TNFAIP3, MBTPS1, CCL22, CAPG, MYRF, KDM2A, DPP9, CD5L, CCL17, MIA, UBE2I, GDF10, EARS2,
SPRED1, TPST1, IL7, IL26, ATF2, AMBP, SENP1, MIRLET7E, RFC2, IRF7, CALCRL, TTK, MIR19A, RBPJ, ITIH4, POU3F3, RARRES2, MDM4, FAS, CNR2, CORO1A, RNF11, F7, CABIN1, IGF1R,
SMARCA5, BBC3, EFNA3, CLU, SF3B3, MAGEA10, FLT3LG, ADGRE2, FZD5, MIR22, MAP3K5, NXT1, NSG2, WNT16, FGL2, DVL3, HDAC7, CRK, TNFRSF13B, IL17B, MMP20, CP, TLR7, TNFRSF10B, CFDP1,
IGHV4-34, TBX21, PDCD1LG2, TRBV5-4, MIR223, BCL2A1, ADAM17, NFKBIL1, TIE1, FBXO3, BIRC3, RETN, LGALS3BP, EIF2AK3, RANGRF, HDAC9, PLAT, SMARCA2, MADCAM1, LAIR1, DAXX, C1QB, DEFB4A, CXCR2, IGFBP3,
LAPTM5, DEFB103A, NCR3, BCAP29, RAB6B, PSG5, CCND1, SFRP1, SRXN1, IDUA, LAIR2, DPP8, CXXC5, XRCC4, PLSCR2, LILRA5, VAMP3, STX3, LEP, MAGEC1, BPI, MAGEA4, GZMA, COL22A1, CNN1,
MET, MXRA5, SUN3, KLK1, KDM1A, CCL4L2, F12, CFI, KLRB1, TFE3, H3-7, H3-3B, H3-3A, PRF1, C4A, MAGEA1, DVL1, SRSF2, CCRL2, FCGR2A, CD1C, PPIA, DEK, TLR5, DBP,
ILF2, VIPR1, PCLAF, ANXA7, TNFRSF10A, VNN2, MIR17, GALNT15, LILRA1, ERCC6, ANKH, SRC, ADA, SPP2, CDA, AXIN2, PSMD3, LGSN, NRP1, IMPA1, RASGRF1, SNAP23, HOXD10, IL10RB, PID1,
CLEC4C, SFRP5, IFNA1, SERPINC1, IFNL1, CAT, IL27RA, IGFBP2, CDC25A, EGLN2, CXCL2, MNDA, IER2, VASN, TWIST1, TNFRSF10C, ATP1A1-AS1, ADIPOR1, HDAC3, ABCG2, ALOX5, MAP4K3, ANXA11, KIR3DL2, HSPA5,
VILL, HEXD, IL20RB, PI16, DNAJC6, AURKB, TREM2, TRAF2, RELB, TGS1, ZC3H12A, CITED2, TRPM8, SLC22A4, GDF15, PROM1, RGMB, SOX10, CRY2, NSF, TANK, OGA, CRTAC1, WEE1, IFNGR2,
AHSG, KLRD1, IL7R, MSH3, CLEC4E, LILRA3, BCL2, CMKLR1, LCA10, HOXD12, RASSF1, CCL23, AQP1, UNC5A, PARG, POT1, RIN2, PSTPIP1, CCR3, EGLN3, MAGEA3, CRYZ, PIH2, RAC3, RTKN,
KRT36, COPS5, HYAL4, NFKBIB, NFKBIE, RAC1, NDUFB8, UCN3, IL20RA, HTRA1, SERPINB1, ADIPOR2, STX2, TAGLN, SULT2A1, G0S2, GNPDA1, DEFA6, PRAMEF20, ALX4, LPAR2, OAT, SUMF2, ARRB1, TNFRSF18,
ADAM22, G3BP1, CCL25, TMC6, PLEC, BMI1, IRAK2, NOTCH2NLA, RPS6KA5, GPD1L, NOTCH2, ART3, LHX2, ENO1, IL13, PIR, IDO1, GC, IL33R, PADI3, MBOAT2, AIF1, TLR9, TRPA1, PTPN1,
C5, FOXO1, DKK1, SIGIRR, C4BPA, UBC, CENPE, FGF8, ABCC1, TNFSF18, ILF3, PIK3CA, GPX5, CST4, RPS27A, A2M, FCN1, PSMB11, FGF5, GPX4, RASIP1
